# calcium-dependent protein kinase inhibitor activity

Organism: Canis lupus familiaris
Source: Gene Ontology annotations
Aspect: molecular function
Evidence codes: IBA biological aspect of ancestor; IEA electronic annotation

Binds to and stops, prevents or reduces the activity of a calcium-dependent protein kinase.

Genes annotated directly (2):
- CAMK2N1 (calcium/calmodulin dependent protein kinase II inhibitor 1): enables, IBA; IEA
- CAMK2N2 (calcium/calmodulin dependent protein kinase II inhibitor 2): enables, IBA; IEA

Identifier: GO:0008427
Parent terms: is a calcium-dependent protein kinase regulator activity; is a protein serine/threonine kinase inhibitor activity
